# ZBTB33 (zinc finger and BTB domain containing 33)

Organism: Homo sapiens
Source: ChEA3 tissue library, brain
Content: genes co-expressed with the factor in samples of this tissue

Co-expressed genes (300):
OR51K1P KLF8P1 MAML2 PPP1R3C SESN3 RMDN2 DDX6 USP9X MIB1 EIF4B RFX7 SNX30 TMED7 API5 EIF4G2 VN1R107P MATR3 CTNNB1 DDX3X TAOK1 KLHL24 TMEM200A ITPRID2 USP34 CEP170
GTF2IP4 PTPRG ARHGAP5 SUB1 MED13 ZBTB10 BNIP3L DCTN4 RLIM FAM171B ZBTB41 MORF4L2 FEM1B CANX AC011242.5 TNPO1 CD164 RAP2A RAB11A RANBP2 SACS HIPK3 HECTD1 PAG1 CTNND1
POLR2B ZC3H12C APPBP2 ARL5B AFF4 ANKRD50 LIFR ERBIN SCARB2 ZMYM2 ZNF146 EDEM3 SETD2 RPS3A SCYL2 RBM12 OPA1 ZYG11B PGAP1 PCMTD2 SOS2 GJA1 MEX3C PDE4B SPAG9
ATL2 PHIP WDFY3 RFX3 LRCH2 TM9SF3 FBXO30 ROBO1 TOP2B RUFY3 ADAM9 SF3B1 IPO7 TMED5 ELOVL5 XPO1 OSBPL8 XPO4 SNX13 STARD4 DMXL1 MTPN NAB1 PJA2 G3BP2
STT3B ARL6IP1 SEPTIN7 RAB5A NRIP1 CAND1 IL6ST YPEL5 RP11-158D2.1 DDX17 CDK17 DOCK11 RLF AKT3 ABI2 HMGCS1 RPL7 ITGAV ZDBF2 PANK3 HMGN4 RP11-598P20.3 VCPIP1 EXT2 POLR2K
EXOC5 YWHAZ SOX9 CEP192 RIF1 RAD21 SP3 SOS1 SEMA6A MAPK8 PAQR3 UBL3 ATG4A ZNF845 FRS2 TNKS AHCTF1 MED13L QKI SHOC2 CHD1 GSK3B PIK3CA SLC38A2 AP3M1
TCF4 YWHAQ TMEM170B RPL39 PIKFYVE ADORA2B ZNF625-ZNF20 GPD2 RAB30 NCKAP1 PRKAR1A CCNG2 PLCG2 PCNX1 PPM1A ZNF654 WWP1 ACTR3 KAT2B HAPSTR1 ADO OGT RC3H2 CSNK1A1 DENND4C
EIF3E UBE2H FAT1 FNDC3A ATP2C1 CUL3 CSDE1 TRIM2 ZKSCAN8 SKIC3 MEGF10 TRIP12 MTMR3 LRP6 RNF19A EI24P3 SLC38A1 ZNF449 PPP6R3 TRAPPC11 MAP3K2 DNAJB14 CPD USP47 EIF4E
H2BC5 CKAP5 OGA FAM199X FAM8A1 TMPRSS11E ELMOD2 ZNF704 BMPR2 BTBD1 FNBP1L CLIC4 PPP2R5E UBR5 EEF1G UTRN EPM2AIP1 PCMTD1 PTP4A1 RACGAP1 CHD9 KIF5B NUFIP2 ZDHHC17 COPB1
PICALM RNF150 HBP1 SAR1B AP5M1 ATM IBTK CCNG1 SLC1A3 XPOT TMEM47 ATAD1 CLASP2 OCRL ETV1 RAB6A ZNF638 TWF1 NF1 STAG2 CSRNP3 AGPS SUCO SOX6 FAM135A
BIRC6 FOCAD ACTR6 CLTC SPRED1 LHFPL1 TJP1 EIF4A2 XPR1 CAMSAP2 LSAMP ZNF451 MRPL42 SEL1L GNG2 UHRF2 RHOT1 HECA IGSF3 ZNF12 HSPA13 ZNF615 CERS6 ADAM10 CGGBP1
CAPZA2 PTAR1 GPBP1 RP11-572P18.1 GDI2 MOB1B SLC35A5 HCFC2 TMEM245 FYTTD1 RAB11FIP2 PAIP1 GNAQ STX7 TNKS2 RSL24D1 ATF2 RTN4 XRCC4 EPRS1 LEMD3 C1GALT1 BZW1 SLC25A36 GLIS3
